male sex determination
Caenorhabditis elegans, Gene Ontology annotations

The specification of male sex of an individual organism.

Identifier: GO:0030238
Parent terms: is a sex determination; part of multicellular organism development
Child terms with annotated genes: male germ-line sex determination (3); male somatic sex determination (3)
Aspect: biological process
Evidence codes: IBA biological aspect of ancestor; IGI genetic interaction; IMP mutant phenotype

Genes annotated directly (9):
- fem-3 (Sex-determination protein fem-3): involved in, IMP PMID:17609115; IMP PMID:3384333
- her-1 (Protein her-1): involved in, IMP PMID:7262542; IGI with tra-2 PMID:8681790; IBA
- fem-2 (Protein phosphatase fem-2): involved in, IMP PMID:17609115; IMP PMID:8824590
- cul-2 (Cullin-2): involved in, IMP PMID:17609115
- fem-1 (Sex-determining protein fem-1): involved in, IMP PMID:17609115
- xol-1 (XO lethal protein 1): involved in, IMP PMID:3167975; IMP PMID:33372658; IMP PMID:9217163
- elc-1 (Elongin-C): involved in, IMP PMID:17609115
- elb-1 (Ubiquitin-like domain-containing protein): involved in, IMP PMID:17609115
- rbx-1 (RING-box protein 1): involved in, IMP PMID:17609115

Complexes and other annotated entities (1):
- CBC-fem-1 Ubiquitin Ligase complex: involved in, IMP PMID:17609115

Further genes annotated to more specific terms (1):
fkh-6
